GO term: ossification involved in bone maturation
Species: Rattus norvegicus
Database: Gene Ontology annotations
Description: The formation of bone or of a bony substance, or the conversion of fibrous tissue or of cartilage into bone, involved in the progression of the skeleton from its formation to its mature state.
Identifier: GO:0043931
Synonyms: ossification involved in skeletal development
Parent terms: is a ossification; part of bone maturation
Child terms with annotated genes: bone mineralization involved in bone maturation (8)
Aspect: biological process
Evidence codes: IEA electronic annotation; IMP mutant phenotype; ISO sequence orthology; ISS sequence or structural similarity

Genes annotated directly (10):
- Adamts17 (ADAM metallopeptidase with thrombospondin type 1 motif, 17): involved in, IEA
- Dchs1 (dachsous cadherin-related 1): acts upstream of or within, ISO | involved in, IEA
- Dchs2 (dachsous cadherin-related 2): involved in, IEA
- Ext1 (exostosin glycosyltransferase 1): acts upstream of or within, ISO
- Fat4 (FAT atypical cadherin 4): acts upstream of or within, ISO | involved in, IEA
- Rhoa (ras homolog family member A): involved in, ISO
- Ryr1 (ryanodine receptor 1): involved in, ISS; ISO
- Thbs3 (thrombospondin 3): acts upstream of or within, ISO
- Xylt1 (xylosyltransferase 1): involved in, ISS; ISO
- Zbtb16 (zinc finger and BTB domain containing 16): involved in, IMP PMID:27727328

Genes annotated directly: involved in, IEA; ISO (5):
Sema4d, Ebp, Plxnb1, Adamts7, Adamts12

Further genes annotated to more specific terms (8):
Phospho1, Enpp1, Ccdc154, Ano6, Lep, Snx10, Igf1, Ift80
